PMC10011530-41598 2023 30765 MOESM2 ESM.xlsx-VENN Downregulated-LUSC Down
Homo sapiens, Enrichr library Rummagene signatures

Study: PMC10011530
Set type: gene sets mined from supplementary tables of open-access papers
Resource: https://rummagene.com/

Labelled down (23):
AHSG AMBP APOA1 APOA2 ASCL1 CALCA CGA CYP2B6 DDC DEFA5 DKK4 GHRH LVRN NOTUM OTP PRAP1 SCGN SLC14A1 SLC35D3 TPH1 TRH VTN ZPLD1
